RP11-323N12.5
Homo sapiens, miEAA, NPInter precursor

microRNAs (3):
- hsa-mir-181c
- hsa-mir-181d
- hsa-mir-6838
